GO term: Rb-E2F complex
Species: Canis lupus familiaris
Database: Gene Ontology annotations
Description: A multiprotein complex containing a heterodimeric E2F transcription factor and a Retinoblastoma (Rb) family member. This complex is capable of repressing transcription of E2F-regulated genes in order to regulate cell cycle progression.
Identifier: GO:0035189
Synonyms: retinoblastoma-E2F complex
Parent terms: is a RNA polymerase II transcription regulator complex
Aspect: cellular component
Evidence codes: IBA biological aspect of ancestor; IEA electronic annotation

Genes annotated directly (2):
- E2F1 (E2F transcription factor 1): part of, IBA; IEA
- RB1 (RB transcriptional corepressor 1): part of, IEA
